Phenotype: utilization of nitrogen source: decreased (urea)
Species: Saccharomyces cerevisiae S288C
Database: Saccharomyces Genome Database phenotype annotations
Parent terms: is a utilization of nitrogen source: decreased

Genes whose perturbation gives this phenotype (4):
- DAL81 (Dal81p): reduction of function, classical genetics PMID:2406136; null, homozygous diploid, doubling time increased ~ 2-fold; similar results with other allantoin pathway intermediates PMID:7050082
- DAL82 (Dal82p): reduction of function, classical genetics PMID:2406136
- DUR3 (Dur3p): reduction of function, classical genetics PMID:28185458
- NPR2 (nitrogen permease regulating protein NPR2): null, classical genetics, slower growth rate and cells grow to lower density with urea as nitrogen source PMID:20154027
